Gene list: Peripheral T-cell lymphoma
Species: Homo sapiens
Database: Enrichr library Rare Diseases AutoRIF ARCHS4 Predictions
Set type: genes associated with a disease
Resource: https://amp.pharm.mssm.edu/geneshot/

Genes (200):
ACAP1 ADAM8 ADCY7 ADGRE5 ADORA2A AKNA ALOX5 AOAH APBB1IP APOBR ARAP1 ARHGAP25 ARHGAP27 ARHGAP30 ARHGAP4 ARHGAP45 ARHGAP9 ARHGEF1 ARID5A ARRB2 ATP2A3 BCL3 BTG1 BTN3A1 CARD11
CARMIL2 CCDC88B CCDC88C CD37 CD3E CD4 CD48 CD53 CD6 CDC42SE1 CORO1A CORO7 CSF2RB CSK CTSS CYBA CYBC1 CYTH1 CYTH4 CYTIP DEF6 DENND1C DENND2D DOCK2 DOCK8
DOK3 DPEP2 DUSP2 EFHD2 EHD1 ELF4 ETS1 EVI2B FCMR FERMT3 FGD3 FGR FMNL1 FNBP1 GBP2 GIMAP5 GMIP GNAI2 GPSM3 GRK2 GRK6 HCK HCLS1 HLA-A HLA-B
HLA-C HLA-DRB1 HLA-E ICAM3 IKZF1 IL10RA IL16 IL17RA IL21R IL2RG IL4R INPP5D IRF1 IRF5 IRF7 IRF9 ISG20 ITGAL ITGAX JAK3 KLF13 LAPTM5 LCP1 LCP2 LGALS9
LILRB1 LILRB2 LILRB3 LIMD2 LITAF LPXN LRCH4 LSP1 LYN MAN2B1 MAP4K1 MOB3A MX2 MYO1F MYO1G MYO9B NBEAL2 NCF1 NCF1B NCF1C NCF2 NCKAP1L NFKB1 NFKB2 NLRC5
NOD2 OAS2 OSCAR P2RY10 P2RY8 PARP10 PARVG PIK3AP1 PIK3CD PIK3R5 PILRA PLCB2 PPM1M PPP1R18 PRKCD PRKCH PSD4 PSTPIP1 PTK2B PTPN6 PTPRC RAC2 RAPGEF1 RASAL3 RASGRP2
RASSF5 RCSD1 RELB RGS14 RHOG RIN3 RNF166 RPS6KA1 RUNX3 SASH3 SBNO2 SELPLG SH3BP1 SHKBP1 SIPA1 SLAMF1 SMAP2 SP110 SP140 SPI1 STAT5A STAT6 STK10 STK4 STX11
STXBP2 SUN2 TAGAP TAP1 TBC1D10C TCIRG1 TFEB TGFB1 THEMIS2 TMC6 TMC8 TNFAIP8 TNFRSF14 TNFRSF1B TNIP1 TRAF1 TRAF3IP3 TRIM22 TYK2 UNC13D VASP VAV1 VSIR WAS WIPF1
